Organism: Homo sapiens
Source: Harmonizome dataset GO Biological Process Annotations
Set type: biological process
Association: gene-biological process associations from curated gene annotations
Measurement: association by literature curation

Genes (47):
- ACIN1 (apoptotic chromatin condensation inducer 1)
- ASXL2 (ASXL transcriptional regulator 2)
- ATP6AP1 (ATPase H+ transporting accessory protein 1)
- CA2 (carbonic anhydrase 2)
- CASP8 (caspase 8)
- CCR1 (C-C motif chemokine receptor 1)
- CD101 (CD101 molecule)
- CREB1 (cAMP responsive element binding protein 1)
- CSF1 (colony stimulating factor 1)
- CTNNBIP1 (catenin beta interacting protein 1)
- DCSTAMP (dendrocyte expressed seven transmembrane protein)
- FADD (Fas associated via death domain)
- FOS (Fos proto-oncogene, AP-1 transcription factor subunit)
- GNAS (GNAS complex locus)
- GPR68 (G protein-coupled receptor 68)
- HAX1 (HCLS1 associated protein X-1)
- ID2 (inhibitor of DNA binding 2)
- IFNG (interferon gamma)
- IKZF1 (IKAROS family zinc finger 1)
- IL12B (interleukin 12B)
- IL17A (interleukin 17A)
- IL20 (interleukin 20)
- IL23A (interleukin 23 subunit alpha)
- IL23R (interleukin 23 receptor)
- IL3 (interleukin 3)
- IL34 (interleukin 34)
- IL5 (interleukin 5)
- JUN (Jun proto-oncogene, AP-1 transcription factor subunit)
- KITLG (KIT ligand)
- KLF10 (KLF transcription factor 10)
- KMT2E (lysine methyltransferase 2E (inactive))
- LEF1 (lymphoid enhancer binding factor 1)
- LIF (LIF interleukin 6 family cytokine)
- OCSTAMP (osteoclast stimulatory transmembrane protein)
- OGT (O-linked N-acetylglucosamine (GlcNAc) transferase)
- PF4 (platelet factor 4)
- PPARGC1B (PPARG coactivator 1 beta)
- PRKCA (protein kinase C alpha)
- RB1 (RB transcriptional corepressor 1)
- RIPK1 (receptor interacting serine/threonine kinase 1)
- RUNX1 (RUNX family transcription factor 1)
- STAT5A (signal transducer and activator of transcription 5A)
- TESC (tescalcin)
- TMEM64 (transmembrane protein 64)
- TNF (tumor necrosis factor)
- TNFSF11 (TNF superfamily member 11)
- TRAF6 (TNF receptor associated factor 6)

Gene list: positive regulation of myeloid leukocyte differentiation
Any process that activates or increases the frequency, rate, or extent of myeloid leukocyte differentiation. (Gene Ontology, GO_0002763)
Link: http://amigo.geneontology.org/amigo/term/GO:0002763
